Transcription factor: Hdac11 (histone deacetylase 11)
Species: Mus musculus
Database: TFLink, small-scale evidence

Targets (1):
- Il10 (interleukin 10): inferred by curator [TRRUST]; PMID 29087512, 19011628
